Demyelinating Diseases
Homo sapiens, DisGeNET, curated associations

UMLS: C0011303
Class: Disease or Syndrome

Associated genes (8):
- MBP (myelin basic protein): score 0.58; CTD; 1 papers
- MOG (myelin oligodendrocyte glycoprotein): score 0.40; CTD; 2 papers
- IGF1 (insulin like growth factor 1): score 0.30; CTD; 1 papers
- MAT1A (methionine adenosyltransferase 1A): score 0.30; CTD; 1 papers
- PMP22 (peripheral myelin protein 22): score 0.30; CTD; 1 papers
- PRRX1 (paired related homeobox 1): score 0.30; CTD; 1 papers
- TP53 (tumor protein p53): score 0.30; CTD; 1 papers
- SIRT1 (sirtuin 1): score 0.30; CTD; 1 papers
